Organism: Homo sapiens
Source: miEAA, NPInter precursor

microRNAs (4):
hsa-mir-181d, hsa-mir-24-1, hsa-mir-598, hsa-mir-6807

microRNA set: PTMA
